Organism: Candida albicans SC5314
Source: Gene Ontology annotations
Aspect: biological process
Evidence codes: IBA biological aspect of ancestor

Genes annotated directly (3):
- CAALFM_C107820WA (uncharacterized protein): involved in, IBA
- CTP1 (Ctp1p): involved in, IBA
- YHM2 (Yhm2p): involved in, IBA

GO term: mitochondrial citrate transmembrane transport
The directed movement of citrate, 2-hydroxy-1,2,3-propanetricarboxylate, into or out of a mitochondrial matrix.
Identifier: GO:0006843
Parent terms: is a citrate transport; is a mitochondrial tricarboxylic acid transmembrane transport
